Organism: Rattus norvegicus
Source: Alliance of Genome Resources disease annotations
Evidence codes: IEA electronic annotation

Associated genes (1):
- Figla (folliculogenesis specific bHLH transcription factor): implicated via orthology, IEA based on FIGLA (Hsa)

Disease: primary ovarian insufficiency 6
A primary ovarian insufficiency that has material basis in heterozygous or homozygous mutation in the FIGLA gene on chromosome 2p13.
Identifier: DOID:0080863
Synonyms: FIGLA-RELATED CONDITION; POF6; premature ovarian failure 6
Parent terms: is a autosomal dominant disease; is a primary ovarian insufficiency
